Organism: Homo sapiens
Source: DisGeNET, all sources
Class: Disease or Syndrome

Score 0.3 or more (15):
- PEX10 (peroxisomal biogenesis factor 10)
- PEX13 (peroxisomal biogenesis factor 13)
- PEX5 (peroxisomal biogenesis factor 5)
- PEX1 (peroxisomal biogenesis factor 1)
- PEX26 (peroxisomal biogenesis factor 26)
- HSD17B4 (hydroxysteroid 17-beta dehydrogenase 4)
- PEX6 (peroxisomal biogenesis factor 6)
- PEX12 (peroxisomal biogenesis factor 12)
- PEX14 (peroxisomal biogenesis factor 14)
- PEX19 (peroxisomal biogenesis factor 19)
- PEX2 (peroxisomal biogenesis factor 2)
- PEX3 (peroxisomal biogenesis factor 3)
- PEX11B (peroxisomal biogenesis factor 11 beta)
- PEX16 (peroxisomal biogenesis factor 16)
- PIPOX (pipecolic acid and sarcosine oxidase)

Score below 0.1, mostly text-mined (3):
CAT ABCD1 PEX7

Disease: Adrenoleukodystrophy, Neonatal
UMLS: C0282525
